Organism: Saccharomyces cerevisiae
Source: YeastEnrichr library PPI Hubs BioGRID 2018
Set type: interaction partners of the named gene

Genes (94):
ABP1, ACT1, ADR1, AIM7, ARC15, ARC18, ARC19, ARC35, ARC40, ARP3, ATG12, ATG9, ATP3, BFR1, BNI1, BRE5, CBK1, CCT3, CCT5, CCT8, CMR1, CRN1, DHH1, DUR1, ECM29,
ESS1, FET3, GFA1, GIS2, HHF1, HHF2, HHT1, HHT2, HSP104, IMH1, INO1, KAP122, LAS17, MCM4, MCM7, MED7, MET18, MKK2, MYO3, MYO5, NAB2, NTG1, PAN1, PGM2, PRK1,
PRP4, PRP40, PST2, PUF3, RAD23, RFA1, RNR3, RPC82, RPN1, RPN11, RPN8, RPT3, RPT4, RPT5, RSP5, RVB1, SAN1, SET2, SGF73, SHS1, SIT4, SKY1, SLF1, SLT2, SPS1,
SPT21, SPT7, SRB4, SRO9, SRP1, SSB2, STE4, SUP35, SWM1, TIF4631, TRP3, UBC, UBP3, URN1, VAM6, VRP1, WWM1, YJR029W, ZBED8

Gene list: ARP2
